Relations of Homo sapiens FLAD1 in MSigDB transcription factor motif sets, through Pathway Commons

FLAD1 has its expression controlled by SRF.